Gene set: VDAC2
Species: Homo sapiens
Database: Harmonizome dataset Pathway Commons Protein-Protein Interactions
Description: voltage-dependent anion channel 2. This gene encodes a member of the voltage-dependent anion channel pore-forming family of proteins that are considered the main pathway for metabolite diffusion across the mitochondrial outer membrane. The encoded protein is also thought to be involved in the mitochondrial apoptotic pathway via regulation of BCL2-antagonist/killer 1 protein activity. Pseudogenes have been identified on chromosomes 1, 2, 12 and 21, and alternative splicing results in multiple transcript variants. [provided by RefSeq, May 2010] (NCBI Entrez Gene Database, 7417)
Link: http://www.ncbi.nlm.nih.gov/gene/7417
Set type: interacting protein
Association: protein-protein associations from low-throughput or high-throughput protein-protein interaction data
Measurement: association by data aggregation

Genes (1405):
CLPP, IGHM, IRAG1, SNRPC, TMPO, SEC23A, FSCN1, PABPN1, SUN2, WBP2, SSR4, NBR1, KRT9, MACROH2A1, CLGN, STX1A, RACK1, GNB2, TACSTD2, ESD, VPS35, RO60, MMS19, RPL5, ANXA3,
DNAJB1, DPM1, HNF4A, HSD17B12, TGM1, EIF2S1, SDF4, EIF3M, EIF3L, H1-10, PCM1, BLVRB, UBC, RAN, AIMP2, NPEPPS, CUL3, EZR, HP1BP3, CDK1, KRT19, RPL23A, GIGYF1, SLC25A5, LPCAT1,
INPP5D, TUBA1C, RPL29, CSNK2B, ATP5PD, EBNA1BP2, ACTN1, LYAR, ATP12A, COX4I1, CNOT10, ATP6V1F, CHD4, NUP188, VDAC1, RAB6A, BAK1, BCKDHA, NDUFA13, SRI, SRSF9, ALDH3A2, IGF2BP1, CEPT1, ENO2,
PCBD1, SLC25A1, RPL17, ADK, FN1, KIF2C, FECH, CNTN1, RPL22, RIF1, PRR4, GNAI2, UBE2L3, FASN, RPS8, SLC6A1, KIDINS220, SLC25A3, HNRNPH3, GABARAPL1, AGPAT5, GARS1, STX1B, RPS6, PLOD1,
PSMD14, KRT77, UBE2M, NQO1, H2BC21, SFPQ, ABCD3, EIF3E, CSE1L, HBZ, PDIA6, INPPL1, PIN1, PPP2R5C, RAB7A, PPA1, FAM234A, YTHDF2, PON2, NTPCR, H1-2, PTK2B, FOLH1, ATP1A3, KLC1,
ACTG2, POLR2A, CHMP4B, PCNA, ANK2, SCP2, TM9SF2, DDX21, CPSF7, RAC2, NDUFB9, HPRT1, ATP4A, EIF3B, STAT2, RPS26, SLIRP, PRMT5, FANCD2, ATP1A1, CAPN1, FH, SCYL1, RDX, PSMD13,
EPB41L3, CA4, ADRB2, EIF4H, DDOST, RARS1, TFG, HSP90AB1, RPS2, GCN1, GYS1, BUB3, SH3BP1, MCM5, ATP2A3, EEF1A1, SCCPDH, KBTBD3, TEX10, RPL27, RPL38, CCT7, WDR77, YARS1, MLF2,
DHCR24, RPN1, S100A7, SPTBN1, IRAK1, ATP6V1A, CBX3, RPSA, DNAJC9, SUN1, SRSF3, NCAPG, CIRBP, H2AC13, RFT1, RPLP2, RANBP9, FAF2, GID8, DRG1, PAICS, PRPF19, SKP1, DES, HBE1,
IPO5, STIP1, ECT2, CYP2C8, GOLGA7, NUP214, FTSJ3, CCDC124, SHMT2, DNAJC7, ELAVL1, MOV10, PSME3, HNRNPC, AGO2, LMAN2, SEC23B, TARS1, EIF5A2, ALDH18A1, NOMO3, VASP, RPL15, CYB5B, ANXA1,
UBE3C, HNRNPA0, STON2, ESYT1, VAMP3, FBL, SSR3, ABHD12, GPM6A, PTRH2, EDC4, APMAP, PSMB2, STUB1, MCM2, NIPSNAP1, LGALS1, CSTB, PSMD12, ERLIN1, ZNG1F, KPNB1, FAM91A1, PAFAH1B3, FUBP1,
PFKP, PTBP1, CYP4Z2P, POF1B, AGL, EPS15, YWHAE, GNAI3, VTN, CCT2, CPSF6, SLC25A12, RCBTB1, PCBP1, PABPC4, RAB21, DDB1, DNAJA4, SLC25A22, PFDN2, FDFT1, TUBB, FUBP3, S100A10, TCERG1,
ACTN2, COX6A1, NPTN, EIF4G3, RCN2, DNM3, EIF4G1, ARL1, PPP2CB, PRDX5, NDUFA8, SEC61A1, RUVBL2, YME1L1, AKR7A2, SLC3A2, UBAP2L, EWSR1, EEF1D, NEDD4, ATP5PO, UNC45A, MTDH, COX17, PDCD6,
KHSRP, ECH1, ALG1, PHF5A, SFXN4, ALDOC, PIP, TCP1, ATP5F1A, GTF3C5, CDC37, HNRNPA1, HNRNPAB, QKI, ERP29, RPS10, ARHGEF7, CKAP4, RPL18A, GRB2, ALYREF, LYPLAL1, ITGA5, RPL8, COPB1,
ACAA2, HSPD1, HADHB, NRF1, SFXN3, CTNND1, TMEM33, CCT5, PYCR1, GFPT1, PTPN23, NHERF1, GTF2I, KRT10, SACK1F, RPL11, PSMB1, SYP, HSPA1L, CALM1, EIF4A1, EEF2, NUP205, DYNC1I2, SQOR,
EIF4A2, DNAJB12, ZC3H15, PSMA6, FAHD1, BAG2, GNB1L, NUP210, GRK3, FAAH, TAF15, GNA13, PES1, SNRNP70, CYB5R3, CDC5L, MMGT1, PSMD3, XRCC4, KRT5, ANKRD17, ATL3, DNM1L, SNCA, UPF1,
CAP1, TMEM160, TTLL12, PPT1, GPC6, HSPA8, IGHG1, DDX5, PRPH, KRT13, CALML5, TMEM109, MACF1, CS, EIF3I, PLS3, KCTD12, ALAD, NDUFA9, CDIPT, USP7, HSD17B10, PPP1CA, TAGLN2, DSG1,
DHRS7B, RPL21, EFTUD2, TELO2, PRKDC, SDHA, ADAMTSL4, IPO7, CCAR1, LMNB1, RPL7A, NUP155, MCM6, SERPINB2, PLSCR1, PLAA, IKBKG, PPIA, SLC25A4, ARHGEF2, PRNP, ARL8A, NDUFS1, ECPAS, TARS2,
ITGA4, KRT1, PFKL, CACYBP, PSMD6, RPL10, EIF3F, RPLP0, CD44, CYC1, ATAD3A, GTF3C3, ELOB, NDUFB10, TF, CBR3, RPS18, PPP2CA, DHX15, DLST, CARM1, GANAB, KRT4, UCK2, UFL1,
AURKB, ATP1A4, F7, ERO1A, CD4, RAB5C, ACTC1, YWHAZ, SLC7A5, RPL4, SDCBP, GYG1, ACTR2, MYH9, OGDH, SFN, KRT3, OPCML, RFC4, AP2S1, EPHX1, SEPTIN7, KRT17, CORO1C, ATP5PB,
TAF1, DNMT1, GNAO1, CAPZA1, GRWD1, ANXA4, CCDC85C, TFAM, MAP4, DOK1, CTPS2, BAX, WDR11, SPTAN1, STOM, NEDD4L, RPL36, TARDBP, OTULINL, COX6C, DUT, IARS1, OSBPL8, SCO2, CLEC4M,
SNRNP200, RPS24, RPS12, AGO1, MDN1, NCSTN, ARL2, COXFA4, AMPD1, STOML2, GEMIN4, SYNJ2BP, CAPN2, S100A16, SFXN1, HBG2, ATP5F1C, MYL12A, ARF5, HNRNPH2, PPIB, VDAC3, MRPL43, PHKA1, PSMC4,
U2AF2, EXOSC9, SF3B3, ATP2B3, YWHAG, CRKL, CDK2, PDIA5, COX15, HACD3, RBM4, RSL1D1, DHCR7, RNPEP, GFAP, RPS5, CAD, NAPA, PRDX1, HIP1R, PRPF8, EIF3C, LYPLA2, DNAJC10, DSC3,
TECR, PHB2, RAB2A, SEPTIN11, DARS1, ATP5ME, SERPINH1, MTA2, PGAM5, ACO2, MYO1F, HNRNPL, RPL3, KYAT3, KRTCAP2, EIF5A, MDM2, EIF3H, NOP56, PSMA1, RPS27, RPS11, ATAD3C, H2BC13, PABPC1,
KRT6C, ACACA, EPS15L1, GNAT3, RAB10, HSP90AB2P, TNPO3, IGKV1-5, SSBP1, MYBBP1A, DPYSL2, PRKACA, RPL23, DDX17, NEGR1, PHB1, ARF4, RPLP1, RPL19, HSP90AA4P, HNRNPA2B1, ZFR, TIMM9, MPV17, AP2B1,
YWHAB, TMEM205, CDK4, RAVER1, CUL4A, RPS4X, RPL35, MARS1, SLC16A1, PRKACB, TOMM70, C18orf32, RPS9, ARCN1, CSNK1A1, KRT16, ACTBL2, YES1, EEF1B2, TTC1, SYK, HTT, ALDH9A1, TUBAL3, SSRP1,
HSPH1, ALDH2, DYNC1LI2, DLAT, NXF1, RAP1B, RPS3, QPCT, MME, ETF1, CCT4, SSB, FUT8, SLC25A6, LDHA, FLCN, S100A11, CTSA, XPO7, RPL31, ATF2, KBTBD6, C3, CD59, NDUFS7,
MIF, MLLT11, EPDR1, LGALS3BP, ATP2B1, ATP2A1, DOCK8, HLA-B, PSMD11, CARD9, AHSG, TPI1, MBNL1, ATP2B4, GSN, MRTO4, MOGS, DHX16, SEC24C, MAIP1, HNRNPH1, DBN1, HSPBP1, ASPH, ELOC,
PSMD1, UBR4, SEC63, VARS1, HSD17B4, PSMD2, PMVK, TUBB8, CARS1, KIF5C, SLC2A1, COX5B, ANXA6, SRP9, ATP5F1D, RBMX, RPL10A, TIMM23, ABCE1, DHRS2, RAB1A, RPL32, RPS15A, GRPEL1, VAMP8,
SRPRB, H4C6, IRS4, PPP1CB, HSP90B1, SRSF1, CSDE1, TTC9C, MYDGF, COPE, AIMP1, TRA2A, ERGIC3, MRPL44, PRKCSH, VIM, COX5A, APP, FLOT1, STAT5B, NDUFS3, VCP, CLTCL1, PLS1, ATP5F1B,
LGMN, TUBB3, SND1, LONP1, GNAS, TRAF6, TPP1, BZW2, RAB1B, XPOT, TNS2, EIF3K, AP1B1, UBA1, AARS1, XPO1, TUBB4A, PNP, SEC22B, BOLA2, CDK5RAP3, PGAM2, CNOT3, CYRIB, DNAJB11,
S100A9, SNRPG, EPN1, RPL26, PRDX2, ACTA2, RPL24, HNRNPR, SEC24B, RBM34, CORO7, CYFIP1, IGHG2, DSP, RBM39, UTP14A, HK1, RCC2, HLA-A, PLP1, ACADVL, SNRPE, FKBP4, NIF3L1, SERINC3,
SEC31A, DDX18, CANX, ITGB4, HM13, HSPA9, PHKG2, ALDOA, RCC1, FERMT3, ACAD9, IDH2, RPL13, CAPZB, HEATR3, ACAT1, PFN1, RNH1, USP15, ARPC3, M6PR, AUP1, TPM1, ITGB1, KRT82,
PRDX3, OAT, FUS, RAB11A, PRPF38B, SACM1L, COLGALT1, KRT14, SRPRA, RAC1, CTNNB1, CAPNS1, SYNGR1, SRSF2, DDX3X, PFN2, GABARAP, CUL4B, C1QBP, IPO8, NDUFB4, NSF, IGF2R, SMARCB1, IKBIP,
NUDC, SUPT16H, CTPS1, POLR2H, NDUFS5, PSMD9, GART, NONO, LARS1, PGRMC2, KRT8, SEC24A, TFRC, CNOT11, PTPN11, PPP6C, UQCRC1, SRSF11, ENDOD1, HSP90AA2P, SNRPD1, RPS6KA1, GLRX3, EEF1A2, ATXN10,
ATAD1, TUBA1A, CCT6A, SEL1L, SURF4, GRK2, PPP2R2A, CCDC47, NUDT21, S100A8, PCMT1, ATG7, ANKHD1, SIGMAR1, YBX1, OPLAH, PRDX6, MSH2, PCYOX1, DDX20, TRAP1, SIRPA, SYNCRIP, SF1, APOBEC3B,
CCT3, ANXA7, TRIM28, MDC1, SRSF6, RAP2B, TBC1D2B, RPN2, FLNA, EIF3A, PKP1, SMARCA5, NDUFAF4, TPR, SERPINB8, PCBP2, XRN2, DHRS7, SLC25A10, PSMA4, PPP1CC, TM9SF1, BASP1, HSPA5, THY1,
PDCD10, COX6B1, NME1, ATP5PF, SDHB, HNRNPD, ZNF454, HLA-C, YAE1, GNAL, RPL7, RANBP1, TOP2A, CHP1, UBB, PTGES3, RHOC, ARMC10, DAZAP1, EIF3D, MCM4, MTHFD1, NDUFA10, ACOT8, DDX6,
AHNAK, UQCRH, ARHGAP4, U2SURP, ALDH1L2, XRCC5, HSPB1, HSPA7, GNB3, PRPF3, LGALS7B, SMCHD1, THOC6, RUVBL1, ATP6V1H, NSMAF, RPL10L, CLPB, PDIA3, ATP5MG, COASY, KRT75, FAR1, NRDC, ACSM3,
PPIH, GLUD2, ATXN2L, BSG, PGRMC1, NNT, CAPRIN1, DSC2, ITGA2, DCTN2, HBG1, TBC1D15, CPT1A, MAPRE1, RRM1, TUBA4A, OLA1, RPS3A, ENO1, TPM4, RPL18, ATP2A2, SEC61B, UBAC2, MYL6,
ACTN3, RPL13A, ABCD1, H2AC4, DGAT2L7P, KIF5A, IDH1, ACP1, UTP18, FAM162A, PSMC3, IMPDH2, TIMM50, PDIA4, ITGB2, PKM, ANXA5, STAT3, XPO5, RBMXL2, OPA1, NUCKS1, HADHA, SERPINB13, DLD,
ATP6V1B2, SRSF7, ATP1A2, KRT24, FLG2, PICALM, HNRNPK, IGF2BP2, HAT1, PSMB5, EMD, HEATR1, ILF3, PRMT1, GAPDH, PPP2R1A, HMGA1, SCAP, RPS6KA2, KPNA2, HSP90AA1, BABAM2, DNAJA2, TNPO2, DNM2,
HNRNPA3, UBA52, TIA1, CALU, AHCY, PGAM1, SDF2, EPPK1, PWP1, TMX1, IMMT, UTRN, APOE, WASHC5, VCAM1, ST13, PSMD7, SAR1B, NDUFAF3, ITM2B, LANCL1, SQSTM1, MTREX, SERBP1, XRCC6,
GLS, CD2AP, COPG1, RPS28, NCKAP1L, VCL, TRIP13, UGGT1, CNOT1, CTSD, NAA15, TENM3, MYO1E, TOP1, KEAP1, ILF2, VTA1, ACTG1, CTSH, LETM1, MCM3, RPS14, SRP14, TMED10, PPIF,
BYSL, TPM3, PLEC, KRT7, KRT18, RPS21, CPT2, ERLIN2, TIMM10, POLD1, LETM2, COPA, RBM14, LSM2, ATP5MK, H3-4, GFPT2, HARS1, CLTC, NUCLEOLIN, MARCKS, CYFIP2, EEF1G, GALK1, LRRC59,
SYT2, MCM7, RPS7, CSTF3, RPS20, HNRNPDL, HNRNPM, PPID, DIAPH1, H1-4, POTEH, QARS, SCAMP3, TMED2, PNKD, XPO4, PI4KA, DAD1, FLNC, NEK9, NSUN2, KRT6A, TOMM40, RAD23A, TUBB4B,
MYO18A, TUFM, RAB35, EIF4A3, FOXRED1, ATP2B2, SMARCA4, CTTN, TXNDC5, PGK1, HSPA1B, PARP1, CHMP2A, HSPA6, CAMK2D, SNRPD2, RPS17, SNX3, CLPX, FARSB, BCAP31, AFG3L2, ERLEC1, IRAK2, LRPPRC,
TNRC6B, WDR45B, MATR3, MRPS23, SSR1, PLIN3, MYC, FNIP1, HNRNPU, UQCRC2, PRDX4, ACLY, UBL5, DDX39B, ACTR3, NACA, PRRC2C, TYMS, CNP, GSTP1, SRRT, CHI3L1, SLC25A11, EIF4G2, CLTA,
DIRAS2, RPTN, CAND1, CBL, PSMC5, NUDT1, FBXO6, WDR36, LSM3, DYNC1H1, LAMTOR1, JUP, ANXA2, CLIC1, ESYT2, HSPA4, APEH, ACTB, NME2P1, LAMP1, MEMO1, ACOX1, COPG2, GABARAPL2, NIPSNAP2,
RPS6KA3, RTCB, SNRPF, COPB2, AK2, CNBP, KARS1, RBBP4, RAB15, ATP1B3, SNAP25, PDHA1, PTPN1, NOLC1, CAT, LPCAT2, NOMO1, TOMM22, SV2A, NUP93, CYCS, G3BP1, BRIX1, LRRC8C, KRT6B,
DNAJA1, KRT76, PDCD6IP, STMN1, PLOD3, AFDN, TMT1A, SEC61A2, RPS13, ECSIT, RANBP6, ILKAP, ZYX, PPA2, PRKCD, NDUFA2, STXBP1, FAM186B, NPM1, DHX9, RPL12, EPRS1, OGDHL, SLC37A4, RPL14,
GTF2B, NAA38, ATG3, TOMM34, AIFM1, RAB39A, PUM1, UBE2NL, PRKN, SCRIB, PSMB6, RBM3, RPL30, LYPLA1, EIF4E, PSMA7, GMPS, PHGDH, CHCHD6, ATP5MF, MAX, TUBB2A, ZWILCH, LDHB, SLC25A24,
SMC4, P4HB, STBD1, HDAC5, POLDIP2, PIK3R2, FLNB, SDF2L1, RPA1, SART3, CLN3, HNRNPF, ALB, PPP2R1B, DDX42, STXBP2, GSTK1, SNRPB, SERPINB4, PSMC6, ELMO2, FANCI, FKBP8, SLC25A13, RPL6,
FBN2, EXOC5, DDX1, TNPO1, SNRPD3, AP2M1, S100A2, SAMHD1, GNB1, HSP90AB4P, CFL1, ATG4B, SF3A1, PRKCI, RAB14, APRT, GNAZ, NDUFA5, LCP1, GP1BB, LARP1, ZMPSTE24, H2BC7, MAD2L1, NIBAN1,
NAP1L1, IST1, SCFD2, RBBP6, ACTN4, HK2, SPTLC1, LCK, HSPE1, DCD, MRPL19, CYRIA, VAT1, RPS23, RPS19, PRKAG1, LMAN1, KIAA2013, RAB2B, BZW1, HIP1, PABPC3, TXN, PRPF39, KTN1,
SLC25A18, RPS16, NCOA7, NUP88, CHCHD3, GNA12, SRSF5, SERPINB3, LMNA, UBA7, KIF5B, TRIM21, IPO9, CALR, ITSN2, IGF2BP3, TIAL1, MRPS25, HMGB2, MACROD1, NDUFV1, ARF1, DECR1, PHKA2, BAG6,
PPP2R2B, DHX30, RAB33B, KRT2, MAPK1, PDHB, SUGP1, UBE2C, YTHDC2, PPIL1, SLC1A5, AP3B1, TUBB6, SARS1, NTM, TUBB1, RTN4, MDH2, CCT8, SRM, DNM1, ACADM, AP2A1, IKBKB, DNAJC11,
VAPA, HNRNPUL1, HBA2, FLOT2, ANP32B
